Organism: Homo sapiens
Source: DSigDB
Evidence: PubChem bioassay activity

Targets (4):
- HSPB1 (heat shock protein family B (small) member 1): Ratio Potency (uM) 23.7083 uM
- GMNN (geminin DNA replication inhibitor): Potency 26.6086 uM
- ESR1 (estrogen receptor 1): Potency 4.2163 uM; ER Potency (uM) 5.5157 uM
- AR (androgen receptor): Ratio Potency (uM) 26.8325 uM

Compound: etretinate
